Organism: Mus musculus
Source: miEAA, GO Annotations indirect mature

microRNAs (2):
- mmu-miR-129-5p
- mmu-miR-686

microRNA set: DNA double-strand break attachment to nuclear envelope (GO:1990683)
